Kinase: VRK2 (VRK serine/threonine kinase 2)
Species: Homo sapiens
Database: KEA3, STRING.bind library
Content: physical partners from STRING

Interacting proteins (24):
AKT1, RIOK1, BYSL, UCK1, PER2, TUBG1, RIOK2, TSR1, CSNK1G2, PPP4R1, PER1, TIMELESS, PER3, CKAP5, CRY1, CSNK1G1, TUBG2, RPS3, CRY2, ANKLE2, LTV1, PNO1, CSNK1G3, TUBD1
